# MARALIXIBAT

Organism: Homo sapiens
Source: Harmonizome dataset DGIdb Drug Targets 2026
Set type: drug
Association: protein-drug associations by data aggregation and curation
Measurement: association by data aggregation

Genes (8):
- SLC10A2 (solute carrier family 10 member 2)
- ATP8B1 (ATPase phospholipid transporting 8B1)
- TJP2 (tight junction protein 2)
- MYO5B (myosin VB)
- JAG1 (jagged canonical Notch ligand 1)
- SLC10A1 (solute carrier family 10 member 1)
- ABCB4 (ATP binding cassette subfamily B member 4)
- ABCB11 (ATP binding cassette subfamily B member 11)

Link: https://dgidb.org/results?searchType=drug&searchTerms=MARALIXIBAT
